Gene set: DNA-templated DNA replication
Species: Homo sapiens
Database: Harmonizome dataset GO Biological Process Annotations 2025
Link: http://amigo.geneontology.org/amigo/term/GO:0006261
Set type: biological process
Association: gene-biological process associations from curated gene annotations
Measurement: association by literature curation

Genes (56):
- POLE (DNA polymerase epsilon, catalytic subunit)
- TWNK (twinkle mtDNA helicase)
- POLD3 (DNA polymerase delta 3, accessory subunit)
- PRIM1 (DNA primase subunit 1)
- POLGARF (POLG alternative reading frame)
- CDK2AP1 (cyclin dependent kinase 2 associated protein 1)
- ORC6 (origin recognition complex subunit 6)
- POLR1A (RNA polymerase I subunit A)
- POLE4 (DNA polymerase epsilon 4, accessory subunit)
- POLA2 (DNA polymerase alpha 2, accessory subunit)
- PNKP (polynucleotide kinase 3'-phosphatase)
- LRWD1 (leucine rich repeats and WD repeat domain containing 1)
- RFC4 (replication factor C subunit 4)
- ORC5 (origin recognition complex subunit 5)
- MCMBP (minichromosome maintenance complex binding protein)
- RPA4 (replication protein A4)
- BAZ1A (bromodomain adjacent to zinc finger domain 1A)
- MCM4 (minichromosome maintenance complex component 4)
- ORC3 (origin recognition complex subunit 3)
- POLE3 (DNA polymerase epsilon 3, accessory subunit)
- WDR18 (WD repeat domain 18)
- POLD4 (DNA polymerase delta 4, accessory subunit)
- CDC34 (cell division cycle 34, ubiquitin conjugating enzyme)
- CHRAC1 (chromatin accessibility complex subunit 1)
- RRM1 (ribonucleotide reductase catalytic subunit M1)
- PURA (purine rich element binding protein A)
- SLC25A15 (solute carrier family 25 member 15)
- HELB (DNA helicase B)
- PRIM2 (DNA primase subunit 2)
- MCM5 (minichromosome maintenance complex component 5)
- SSBP1 (single stranded DNA binding protein 1)
- MCM10 (minichromosome maintenance 10 replication initiation factor)
- RFC5 (replication factor C subunit 5)
- RFC2 (replication factor C subunit 2)
- POLD2 (DNA polymerase delta 2, accessory subunit)
- POLA1 (DNA polymerase alpha 1, catalytic subunit)
- TEFM (transcription elongation factor, mitochondrial)
- POLD1 (DNA polymerase delta 1, catalytic subunit)
- RFC3 (replication factor C subunit 3)
- PRIMPOL (primase and DNA directed polymerase)
- MCM7 (minichromosome maintenance complex component 7)
- CDC6 (cell division cycle 6)
- SLC25A2 (solute carrier family 25 member 2)
- MGME1 (mitochondrial genome maintenance exonuclease 1)
- RRM2B (ribonucleotide reductase regulatory TP53 inducible subunit M2B)
- POLG2 (DNA polymerase gamma 2, accessory subunit)
- MCM3 (minichromosome maintenance complex component 3)
- DNA2 (DNA replication helicase/nuclease 2)
- SLC19A1 (solute carrier family 19 member 1)
- TOPBP1 (DNA topoisomerase II binding protein 1)
- POLE2 (DNA polymerase epsilon 2, accessory subunit)
- CDC45 (cell division cycle 45)
- NOC3L (NOC3 like DNA replication regulator)
- WRNIP1 (WRN helicase interacting protein 1)
- WDHD1 (WD repeat and HMG-box DNA binding protein 1)
- ORC4 (origin recognition complex subunit 4)
